Gene set: dna damage checkpoint
Species: Homo sapiens
Database: Harmonizome dataset GO Biological Process Annotations 2015
Description: A cell cycle checkpoint that regulates progression through the cell cycle in response to DNA damage. A DNA damage checkpoint may blocks cell cycle progression (in G1, G2 or metaphase) or slow the rate at which S phase proceeds. (Gene Ontology, GO_0000077)
Link: http://amigo.geneontology.org/amigo/term/GO:0000077
Set type: biological process

Genes (77):
- ABRAXAS1 (abraxas 1, BRCA1 A complex subunit)
- ATF2 (activating transcription factor 2)
- ATR (ATR checkpoint kinase)
- ATRIP (ATR interacting protein)
- BABAM1 (BRISC and BRCA1 A complex member 1)
- BABAM2 (BRISC and BRCA1 A complex member 2)
- BLM (BLM RecQ like helicase)
- BRCA1 (BRCA1 DNA repair associated)
- BRCC3 (BRCA1/BRCA2-containing complex subunit 3)
- BRIP1 (BRCA1 interacting DNA helicase 1)
- BRSK1 (BR serine/threonine kinase 1)
- C10orf90 (chromosome 10 open reading frame 90)
- CCNA2 (cyclin A2)
- CCND1 (cyclin D1)
- CCNG1 (cyclin G1)
- CDC14B (cell division cycle 14B)
- CDK1 (cyclin dependent kinase 1)
- CDK2 (cyclin dependent kinase 2)
- CDK5RAP3 (CDK5 regulatory subunit associated protein 3)
- CEP63 (centrosomal protein 63)
- CHEK1 (checkpoint kinase 1)
- CHEK2 (checkpoint kinase 2)
- CLOCK (clock circadian regulator)
- CLSPN (claspin)
- DTL (denticleless E3 ubiquitin protein ligase adapter)
- E2F1 (E2F transcription factor 1)
- FBXO31 (F-box protein 31)
- FBXO6 (F-box protein 6)
- FOXN3 (forkhead box N3)
- FOXO4 (forkhead box O4)
- FZR1 (fizzy and cell division cycle 20 related 1)
- GIGYF2 (GRB10 interacting GYF protein 2)
- H2AX (H2A.X variant histone)
- HINFP (histone H4 transcription factor)
- HMGA2 (high mobility group AT-hook 2)
- HUS1 (HUS1 checkpoint clamp component)
- HUS1B (HUS1 checkpoint clamp component B)
- IER3 (immediate early response 3)
- INTS7 (integrator complex subunit 7)
- MAP3K20 (mitogen-activated protein kinase kinase kinase 20)
- MAPK14 (mitogen-activated protein kinase 14)
- MAPKAPK2 (MAPK activated protein kinase 2)
- MBD4 (methyl-CpG binding domain 4, DNA glycosylase)
- MDC1 (mediator of DNA damage checkpoint 1)
- MRE11 (MRE11 double strand break repair nuclease)
- MSH2 (mutS homolog 2)
- NBN (nibrin)
- NEK11 (NIMA related kinase 11)
- NEK6 (NIMA related kinase 6)
- PEA15 (proliferation and apoptosis adaptor protein 15)
- PLK1 (polo like kinase 1)
- PLK5 (polo like kinase 5 (inactive))
- PTPN11 (protein tyrosine phosphatase non-receptor type 11)
- RAD1 (RAD1 checkpoint DNA exonuclease)
- RAD17 (RAD17 checkpoint clamp loader component)
- RAD9A (RAD9 checkpoint clamp component A)
- RAD9B (RAD9 checkpoint clamp component B)
- RBBP8 (RB binding protein 8, endonuclease)
- RFWD3 (ring finger and WD repeat domain 3)
- RHNO1 (RAD9-HUS1-RAD1 interacting nuclear orphan 1)
- RPA2 (replication protein A2)
- RPA4 (replication protein A4)
- RPS27L (ribosomal protein S27 like)
- SYF2 (SYF2 pre-mRNA splicing factor)
- TAOK1 (TAO kinase 1)
- TAOK2 (TAO kinase 2)
- TAOK3 (TAO kinase 3)
- TIPIN (TIMELESS interacting protein)
- TIPRL (TOR signaling pathway regulator)
- TP53 (tumor protein p53)
- TP63 (tumor protein p63)
- TP73 (tumor protein p73)
- UIMC1 (ubiquitin interaction motif containing 1)
- USP28 (ubiquitin specific peptidase 28)
- WAC (WW domain containing adaptor with coiled-coil)
- XPC (XPC complex subunit, DNA damage recognition and repair factor)
- ZNF830 (zinc finger protein 830)
